# SWI SNF chromatin remodelers

Organism: Rattus norvegicus
Source: Reactome, Enrichment Map gene sets
Note: members projected from human orthologs

Genes (26):
Actb, Actl6a, Arid1a, Arid1b, Bcl11a, Bcl11b, Bcl7a, Bcl7b, Bicra, Bicral, Brd7, Brd9, Dpf3, Pbrm1, Phf10, Smarca2, Smarca4, Smarcb1, Smarcc1, Smarcc2, Smarcd1, Smarcd2, Smarcd3, Smarce1, Ss18,
Ss18l1

Identifier: 10187235
